# Human papillomavirus type 50 replication protein E1 (gene: E1)

Organism: Homo sapiens
Source: Enrichr library Virus-Host PPI P-HIPSTer 2020
Set type: human proteins that interact, or are predicted to interact, with a virus or viral protein
Resource: http://phipster.org/

Genes (33):
YWHAZ RBL1 TAP2 YWHAH NPM1 GRB2 STAT3 YWHAE VCAM1 TRIM28 VCP TARS1 SRC ELAVL1 MDM2 RAD23B TERF2 RBL2 ESR1 TERF1 SQSTM1 FN1 TK1 SFN YWHAQ
YWHAG SUMO1 ATM RB1 STAT1 UBC YWHAB BRCA1
